hermaphrodite mating variant
Caenorhabditis elegans, WormBase phenotype annotations

Any variation in the specific actions or reactions of a hermaphrodite during mating compared to control.

Identifier: WBPhenotype:0004001
Parent terms: is a copulation variant; is a hermaphrodite behavior variant
Child terms with annotated genes: hermaphrodite mating efficiency reduced (4); post male contact variant (2)

Genes whose perturbation gives this phenotype (8):
- ceh-60 (Homeobox protein ceh-60): (allele) WBPaper00058801
- egl-13 (HMG box domain-containing protein;Transcription factor egl-13): (allele) WBPaper00003386
- F59G1.10 (ncRNA): (allele) WB:WBVar00088774; (allele) WB:WBVar00143592
- F59G1.12 (ncRNA): (allele) WB:WBVar00143592
- F59G1.13 (ncRNA): (allele) WB:WBVar00143592
- F59G1.4 (LisH domain-containing protein;VQ domain-containing protein): (allele) WB:WBVar00088774; (allele) WB:WBVar00143592
- lin-26 (Transcription factor lin-26): (allele) WB:WBVar00089290
- lin-4 (ncRNA): (allele) WB:WBVar00088774; (allele) WB:WBVar00143592

Further genes annotated to more specific terms (3):
- lin-11 (Protein lin-11)
- hcd-1
- hcd-2
